Phenotype: 5-minute APGAR score of 1
Species: Homo sapiens
Database: Human Phenotype Ontology gene annotations
Identifier: HP:0030921
Parent terms: is a Low 5-minute APGAR score

Genes with this phenotype in their diseases (2):
- PRPS1 (phosphoribosyl pyrophosphate synthetase 1): X-linked intellectual disability-limb spasticity-retinal dystrophy-arginine vasopressin deficiency (ORPHA:423479, occasional)
- FGFR3 (fibroblast growth factor receptor 3): thanatophoric dysplasia type 1 (OMIM:187600, 1/1)
